microRNA set: mir-3192
Organism: Homo sapiens
Source: miEAA, miRBase Family precursor

microRNAs (1):
- hsa-mir-3192
